Gene list: nucleoside diphosphate kinase activity
Species: Homo sapiens
Database: Harmonizome dataset GO Molecular Function Annotations 2015
Description: Catalysis of the reaction: ATP + nucleoside diphosphate = ADP + nucleoside triphosphate. (Gene Ontology, GO_0004550)
Link: http://amigo.geneontology.org/amigo/term/GO:0004550
Set type: molecular function

Genes (16):
AK1, AK5, AK7, AK8, AK9, CMPK1, CMPK2, NME1, NME3, NME4, NME5, NME6, NME7, NME8, NME9, RP2
